GO0006891 intra golgi vesicle mediated transport
Mus musculus, miEAA, miRWalk GO mature

microRNAs (7):
mmu-miR-149-5p, mmu-miR-155-5p, mmu-miR-190a-5p, mmu-miR-24-3p, mmu-miR-340-5p, mmu-miR-425-5p, mmu-miR-541-5p
